Organism: Homo sapiens
Source: miEAA, miRTarBase mature

microRNAs (1):
- hsa-miR-17-5p

microRNA set: HDAC10
